THAP11 (THAP domain containing 11)
Homo sapiens, ChIP-Atlas target genes

Method: ChIP-seq peaks within 1 kb of the transcription start site, averaged over public experiments; at most 1,000 genes are listed

Genes ranked by mean peak score (1000):
TBX6, GSPT1, UCKL1, MORF4L1, ZNF554, ST3GAL2, TTC13, RALBP1, UBAC1, IFRD2, DDX23, PHF13, GID4, ATPAF2, MITF, C1orf159, PANK4, FEM1A, TPGS1, PNKD, AAMP, TCEA2, BOD1, RANGAP1, ORMDL3,
DERL1, PSMD11, CAPN15, PRKN, PACRG, CALCOCO1, RDH14, PANK3, KATNAL1, RAB5C, ZDHHC14, SKP2, LMBRD2, ACLY, GTF2H4, INTS9, HMBOX1, UCK1, ZFR, CRTC2, MAX, ZNF605, CCDC150, CALR3, C19orf44,
NDUFB10, BTRC, SYNGR4, ZNF32, SPECC1, ZUP1, SPDYE14, SPDYE10, STK25, CLEC16A, DESI2, SNAPC3, MAF1, TMEM245, PEMT, RTEL1, TSC2, NTHL1, LRWD1, ALKBH4, MICOS13, HSD11B1L, TMEM43, CHCHD4, WDPCP,
MDH1, R3HCC1L, ZFYVE28, CFAP99, ZNF420, ZSCAN22, GFUS, STAU1, TMEM59, ZNF274, DGAT1, PPP1R7, PASK, TMEM115, CTDP1, PLEKHA1, GAPVD1, BCORL1, RPIA, CLINT1, FAM222A, EIF1B, HACE1, MEX3A, LMNA,
UBQLN4, LAMTOR2, TRAPPC3, TRAK2, STRADB, RPGRIP1L, FTO, ZBTB7A, PRCC, THRAP3, TSSC4, CCDC18, ZW10, PRIM1, USP35, KCTD21, RTTN, ZNF286A, SMARCAL1, CHMP4B, TTC33, BUB3, IQGAP3, TRAF7, GPT2,
SLC31A2, TMED5, ITPR1, SYMPK, FOXA3, THYN1, ACAD8, FAM193A, ACP6, UNK, SLC37A3, ZNF527, RPP40, NOP14, GRK4, WAPL, CEP97, RPL23A, CTF1, ATP5PO, MATCAP2, SNX27, AHCTF1, ZNF628, RAB3C,
SOX6, C11orf58, JOSD2, ZNF225, ZNF451, ZNF337, SCAMP4, ADAT3, WRNIP1, TNFAIP1, IFT20, HSPA13, PNPLA6, B3GALNT2, GDAP1, RAB8B, FBXL19, CC2D1A, BRME1, DNM1L, ZNF444, LUC7L, PHF23, INVS, ERP44,
RIDA, POP1, KMT2B, ZNF749, BIRC5, SLC38A9, NFXL1, KANSL1, CDK8, IGSF9, MVB12A, AHCYL2, ZNF45, DSTYK, TIMM13, WDR87, SIPA1L3, NTAN1, RPL8, VEZT, FGD6, PPRC1, ZNF180, PEX26, MGRN1,
PA2G4, ZNF862, FBXW11, ERO1B, IPO13, BANP, SMPD3, THOC6, HCFC1R1, CSDE1, TOP3A, SMCR8, C8orf44-SGK3, PRMT6, LTA4H, ESPL1, RPL18A, METTL26, DDX47, ZNF606, HIRIP3, CACNG7, ZNF277, DOCK4, VCPIP1,
TMEM69, GPBP1L1, LRPAP1, TCOF1, TMTC3, CEP290, TFEB, C8orf76, SMIM13, SERBP1, GATB, MYBL1, ABCF2, PPP1R12C, LETM1, MPI, NAPB, EXO1, SH3BGRL2, CLDND1, RABAC1, ZNF354A, SEC11C, SCAF1, ZNF112,
RPL15, NKIRAS1, COPS7B, ZNF584, NPL, GPANK1, CSNK2B, WBP2, MYL6B, WNK1, MED15, ZNF25, SNX17, EIF2B4, FIS1, WDTC1, VKORC1, FBXO46, SLC35B4, MTR, ZNF189, MRPL50, MRPL24, TFPT, PRPF31,
DPM3, ING3, VPS50, SLC4A2, HEPACAM2, CDK5, CLP1, NUDCD1, TSNAXIP1, RANBP10, PDE6D, POLR1B, SAMD12, ZNF56P, HSPH1, ENTREP3, CAPN10, SF3B2, PIGU, QTRT2, CCDC191, JARID2, PAFAH2, CASTOR2, FCSK,
ATP5F1D, RAB1A, DAAM1, RAB29, ZNF567, STX4, NPRL2, CYB561D2, CDK9, METTL8, DCAF17, UBE2N, ZCWPW2, AZI2, CHCHD6, SRSF2, MFSD11, ACBD5, GTF2I, AP2S1, ADSS2, MFN2, TMEM258, FEN1, ABLIM2,
DNAJC18, AHCY, ZFP90, ELP6, MARCHF5, CPEB3, PSMD2, PPP1R12B, PHB1, TOR2A, CFL1, FSD1, UBE2D1, TIAL1, SYT5, ZNF419, FBXO48, APLF, UQCC4, CNOT4, PDIA5, MRPL54, APBA3, FYCO1, DPF1,
VTI1B, CCDC77, ADO, AKIRIN2, ABCC5, SHPK, CTNS, SAP30, DTX2, FTL, NCLN, LHPP, RPS3, MAP3K10, SERPINI1, PDCD10, GPR137, CCDC126, MXI1, KLHL24, AFG1L, ATP13A2, SP4, COMMD9, AURKAIP1,
USP48, PACC1, FOXO3B, CTU1, NICN1, ZFP14, TMEM127, CIAO1, PGM2L1, LCORL, TRMT1L, SWT1, CLPB, FGFR1, KBTBD8, DPH2, TMEM147, ZNF530, LARS1, FNTB, CARS1, TMEM214, PCM1, POGLUT2, BIVM,
ZSWIM9, LIG1, NUP153, DNAJC28, ASXL1, ZNF583, LLGL1, SH2D6, TSNAX, SUGP1, MAU2, DNAJB12, UBE2H, L3MBTL2, EIF2S2, RPL6, ZNF417, REXO2, MED11, CEP128, SDCCAG8, CEP170, TLE4, ZNF235, RNASEH2C,
ZNF891, ZNF10, AP2M1, MAD2L1BP, GTPBP2, ZNF773, WASHC4, DHX33, ZNF224, SCNM1, LYSMD1, DHX30, ZSCAN20, DFFA, TIMM21, FBXO15, CSRNP2, DPM2, UBL7, RAB1B, FAM168A, CCDC146, PELI1, DYNC2LI1, ZNF446,
KAT2A, WASF1, CDC40, ZNF582, VIPAS39, AHSA1, ADAM22, MTM1, UTP11, DAZAP1, VAPA, SLC38A7, ZFYVE1, BICD2, ZFYVE19, DNAJC17, ZNF169, RETSAT, PABPC1, TMED9, SAMD13, MYORG, PHLPP1, BOLA1, SEL1L,
OSCAR, NDUFA3, NR6A1, ZNF260, OTUD4, TBC1D23, GPD1L, SUCO, ZNF624, GPKOW, VRK1, CCDC90B, SESN2, ZNF26, M6PR, KLRG1, KBTBD7, RNASEH2A, PSMC4, PHF12, WRAP73, UFSP2, NUTF2, CENPT, ZNF284,
RAD51B, HSCB, CHEK2, WRN, PURG, ZNF268, SYT3, NOS3, BABAM1, ZNF221, ZSCAN2, CCDC28A, LSM10, PPP2R5B, PSMD10, ATG4A, TRIM16, ADCK1, PLAA, IFT74, RBBP9, ZNF449, ZKSCAN5, CBLL1, ACADVL,
ISCA1, COA3, CNTD1, NMT1, DCAKD, DPYSL5, ZNF155, KIF13B, TXLNG, SNX3, KBTBD6, YWHAG, TRPC4AP, POMGNT2, SCRIB, FMNL2, NCOA3, TMEM102, TRABD, SLC25A19, ZNF133, RPP21, UBALD1, PRPF4, CDC26,
CEP57L1, ZNF354B, POLK, CERT1, BCKDK, MRPL42, ZNF691, PTCD3, POLR1A, CMAS, SETMAR, ZNF436, ZNF324B, ZNF529, ZNF8, PPP1R13L, POLR1G, SAP130, SMIM11B, SMIM11, PRDM15, RBL2, PPP6C, MON1A, EIF3CL,
EIF3C, ZNF485, VPS45, DUS3L, TRIM16L, CDK19, AMD1, SUFU, ACTR1A, POMT2, GSTZ1, APH1A, COX7C, HSBP1, MED27, ZNF331, RPLP2, LRRC45, CENPX, ADAT1, RNMT, MIMS1, ETFDH, C4orf46, LGMN,
SESN1, ZCCHC8, FASTKD1, NUMA1, LRTOMT, KSR1, ZNF211, SLC29A2, MEN1, ZNF772, GINS3, MARS1, ARHGAP9, SERTAD3, ZC3H11A, THOC3, IFRD1, ATL3, FAM234B, TBC1D8B, DDX49, COPE, BUB1B, KRABD3, RPP30,
TMEM150A, NAA38, GGH, CYB5D1, CLDN12, BET1, CTIF, EXOSC4, INPP5B, KIF3C, AKAP8, ZNF200, RAB30, CEP162, TIMM22, ELOC, TMEM208, FBXL9P, ZNF599, CNIH4, MEA1, KLHDC3, RLIG1, NUTM2E, ZNF416,
CMPK1, HBP1, GGPS1, ARID4B, UBL3, C12orf43, C10orf143, TBC1D2B, DYM, ZFP1, PAK2, RIC8B, POLRMT, ZFP2, STMN1, GAB1, DIMT1, ZNF24, SIRT2, NFKBIB, RPS13, LMAN2, SF3B5, DNAAF3, WASHC3,
ZNF230, UBA1, ZNF226, CNPY2, ATP11C, CLPTM1L, KCNN3, AIRIM, ZNFX1, CALCOCO2, TTLL4, ZNF589, ZNF71, TMOD3, ENOX2, ZMAT5, UQCR10, ZNF17, ZNF317, STRN, VPS41, EXOC6B, UBAP2, HTRA2, IFTAP,
WDFY2, DYNC1I2, POLR2E, CC2D2B, ARID5A, RPS6KB2, ZNF571, ZNF540, AMMECR1L, SMIM30, ZNF233, ZNF850, SRRM2, ZNF565, ZNF146, ZNF2, CCDC117, CDCA8, DFFB, CEP104, SLF2, ZNF549, TERF2, XPOT, CBR4,
ZNF283, WRAP53, TP53, ZNF37A, HIKESHI, SNAPIN, SSR2, TMUB1, TNPO2, DNM1, CIZ1, LZTR1, CLPP, ATG4C, SEPTIN8, NDUFV1, TMEM160, ESCO2, DMAC1, ZNF263, RPL7, RDH10, C16orf86, ZNF782, ITSN1,
CRYZL1, PPIL2, HSP90B1, EMSY, SCAMP3, TAF8, IFT70B, PCGF6, SLC27A4, MACROD1, FOXO4, MMACHC, CCDC163, ZNF223, CCP110, ATP6V1F, UBR2, PDE4DIP, ARPP19, VAMP7, CBX1, ZNF879, ZNF343, TOR1AIP2, PTOV1,
CANT1, IPO7, ZNF697, ZNF358, ZNF227, FAM185A, ABCB8, TARBP2, TSACC, CCT3, LOC730183, RRS1, ZNF546, ZNF304, TOGARAM1, KLHL28, GSK3A, RALGAPA2, HEXIM2, MOCS1, RBL1, TMEM74, RBM6, TLN1, ERI3,
CREB3, ZNF552, CIC, ZNF883, TRMT10B, MRPS26, RFX1, RUBCN, DNAJA3, TUFM, SH2B1, ABL1, ZDHHC16, STK10, EXOSC1, PHACTR4, PSMA2, MRPL32, ATP5F1A, UBXN4, SRPRB, SPC25, ZNF234, ZNF461, BBS9,
TXNDC9, EIF5B, ABI1, RABL3, GTF2E1, PLPP7, PUS3, DDX25, BRMS1L, PPP1R14B, SLC25A27, CYP39A1, ZNF140, UBXN8, ZCWPW1, MEPCE, ATP6V0B, MED24, DENND1A, EXOC4, RNF121, LOC100133315, HEXIM1, FANCG, STARD10,
AGAP1, TMEM161A, CA11, ZNF181, TBC1D31, DCTN2, RAD18, EIF4EBP1, NRDE2, CHCHD3, ZNF84, TRUB1, SLC12A6, ANXA4, AAK1, FKBP4, ZC4H2, DDA1, ZNF134, FBXO9, SMUG1, MAP2K6, ZCCHC7, LIN7B, CPOX,
HAUS6, IFT70A, ZNF513, TFAP4, ZSCAN5A, INCENP, XRRA1, SPCS2, ZNF774, DCAF1, ZNF684, ABRAXAS2, UBE2V1, CDC25A, GRWD1, SRCAP, MIB2, DNM2, SIRT4, ARHGAP19, AHDC1, ARMH3, ANKRD13B, NDUFB2, LRGUK,
GTSE1, PAF1, NEDD8-MDP1, NEDD8, GMPR2, FDPS, ITCH, ZNF74, TRMT10A, HDAC8, JTB, NOP16, HIGD2A, PPIB, MADD, MTRF1, MTTP, PSMD4, RDH11, NFATC2IP, ZNF548, IZUMO1, GABPA, ATP5PF, ZNF222,
FTSJ1, N4BP2L2, ZNF570, AP5S1, ZNF569, FAM53C, CDC25C, SUCLG1, DYNC1H1, POC1A, PRPF19, ZNF285, MINDY4, ZNF500, GMPPA, ZNF165, NT5C3A, NR1D1, C19orf81, ZNF587, BACE1, KCTD17, PSMC3, HSD17B4, ZNF776,
PPME1, C2CD3, CFDP1, ZNF391, PRORP, PPP2R3C, SNW1, HDHD5, SFXN5, ZNF550, TPR, ODR4, ZNF79, TMEM186, PMM2, SLC35A1, SNX16, RNF10, ZNF473, VRK3, CCPG1, PIERCE2, DRC7, ZNF33A, TSNARE1,
SPAST, ZNF790, KLHL8, COX14, MRPL19, ALG14, CRNKL1, CFAP61, CDC6, LMNB2, ARL6, PRUNE1, MINDY1, MCM3, WDR59, ZNF232, ZNF219, PROSER3, RAD51, SSR3, ZNF805, IRF2BP1, SYNJ2BP-COX16, SYNJ2BP, CNOT1
